Pathway: Adenosine Deaminase Deficiency
Species: Rattus norvegicus
Database: PathWhiz, Enrichment Map gene sets
Identifier: PW000075
Note: members projected from human orthologs

Genes (34):
Entpd5, Hprt1, Gmps, Nudt2, Gucy1b1, Prps1l1, Pde10a, Pde4d, Nme6, Dguok, Atad1, Gmpr, Entpd8, Nudt5, Adcy2, Rrm2, Adss2, Pnp, Itpa, Adsl, Gucy1a2, Ada, Txn1, Gart, Xdh,
Atic, Ampd1, Aprt, Impdh1, Pfas, Gda, Paics, Guk1, Ppat
